Organism: Homo sapiens
Source: Harmonizome dataset HMDB Metabolites of Enzymes
Set type: metabolite
Association: protein-metabolite associations by manual literature curation
Measurement: association by literature curation

Genes (34):
MTTP, LIPC, LPL, APOA1, CPT1B, MOGAT2, PNPLA4, PNPLA3, CD36, CES1, DGAT2, DGAT1, PNLIP, CPT1A, LIPF, PNLIPRP1, P4HB, LIPG, PNLIPRP2, CEL, APOB, MOGAT1, SLC27A1, APOE, MOGAT3,
PLB1, LIPE, LIPA, APOA4, APOA5, MGLL, CETP, CPT2, APOC3

Gene set: TG(20:2n6/22:5(4Z,7Z,10Z,13Z,16Z)/o-18:0)
Link: http://www.hmdb.ca/metabolites/HMDB53562
